# osteophytes

Organism: Mus musculus
Source: Mouse Genome Informatics, Mammalian Phenotype annotations of single-gene genotypes

bony projections that form along joint margins at bone edges, including the spine; these are frequently found in areas affected by arthritis such as the disc or joint spaces where cartilage has deteriorated

Genes whose perturbation gives this phenotype (3):
- Cibar1 (CBY1 interacting BAR domain containing 1): Cibar1<tm1b(KOMP)Wtsi>/Cibar1<tm1b(KOMP)Wtsi> PMID:30395363
- Col1a1 (collagen, type I, alpha 1): Col1a1<M1Jrt>/Col1a1<+> PMID:26277094
- Lrp3 (low density lipoprotein receptor-related protein 3): Lrp3<em1Cya>/Lrp3<em1Cya> PMID:36414669

Identifier: MP:0013304
Synonyms: bone spurs
Parent terms: is a abnormal bone structure
